HOXB13 (homeobox B13) (part 4 of 5)
Homo sapiens, UniBind robust binding sites

Method: ChIP-seq peaks with a well-placed motif match, within 1000 bases of a transcription start site; from most of the collection's experiments

Genes with a site, most supported first, continued:
CEP41, MEST, KLF14, MKLN1, MKLN1-AS, PODXL, LOC101928782, AC009365.4, ENSG00000235967, ENSG00000273297, CYREN, AC083862.3, NUP205, STMP1, MTPN, MIR490, ENSG00000234352, CREB3L2-AS1, CREB3L2, RPS17P12, UBN2, FMC1, FMC1-LUC7L2, TBXAS1, PARP12,
RNU1-58P, RNU4-74P, AGK, AGK-DT, AC004918.4, PRSS59P, ENSG00000239944, GSTK1, FAM131B-AS2, NOBOX, RNU6ATAC40P, RNY3, LOC155060, KRABD3, ABCB8, AC010973.1, NUB1, ENSG00000290095, PRKAG2-AS2, ENSG00000239911, KMT2C, LINC01003, XRCC2, ACTR3B, ENSG00000289146,
PAXIP1, RPL26P23, RNF32, AC018398.1, FDFT1, MTUS1-DT, PCM1, LPL, SLC18A1, TNFRSF10B, TNFRSF10B-AS1, CHRNA2, SCARA5, ZNF395, DUSP4, ENSG00000285601, BRF2, HTRA4, AC108863.2, AC087518.1, SLC20A2, ASNSP1, ENSG00000254065, SPIDR, RNU6-519P,
ENSG00000286878, AC013701.2, AC064807.2, MRPL15, LOC105375840, XKR4-AS1, TGS1, TMEM68, ENSG00000287301, LINC01602, AC027698.1, AC068389.3, BHLHE22-AS1, CYP7B1, AC104232.3, LINC01299, MYBL1, VCPIP1, MCMDC2, ARFGEF1, ARFGEF1-DT, PREX2, ENSG00000254332, SLCO5A1, SLCO5A1-AS1,
ENSG00000288966, LACTB2, XKR9, ENSG00000285579, ENSG00000253784, TERF1, ELOC, RNU6-1300P, HNF4G, AC013509.1, ZFHX4, LOC124901966, RPSAP47, ENSG00000253760, RN7SL107P, ZNF704, LOC105375924, ZFAND1, LRRCC1, RBIS, WWP1, RMDN1, CPNE3, ENSG00000253778, OSGIN2,
ENSG00000253525, AC016885.1, TMEM67, MIR378D2HG, MIR378D2, PDP1, CDH17, GEM, RAD54B, ENSG00000261437, DPY19L4, ENSG00000270682, MATN2, STK3, OSR2, AC016877.3, VPS13B, VPS13B-DT, COX6C, AC105328.1, SNORD77B, POLR2K, LOC124902079, RPS12P15, AZIN1,
ATP6V1C1, AP003550.1, FZD6, LOC105369147, RIMS2, ENSG00000253477, ENSG00000285982, LRP12, ANGPT1, TMEM74, NUDCD1, ENY2, EBAG9, EBAG9UORF, MIR2053, MAL2, TAF2, AP005717.2, DEPTOR, SNTB1-AS2, HAS2-AS1, LINC02855, TBC1D31, ATAD2, RNF139,
RNF139-DT, NDUFB9, TATDN1, LINC00964, LOC105375743, ENSG00000255313, AC100858.4, SQLE, WASHC5, PCAT2, KCNQ3, DNAAF11, PHF20L1, ENSG00000283197, ENSG00000289906, ZFAT, LINC02055, PTK2, LOC124900270, ENSG00000253605, LYNX1, LYNX1-SLURP2, ENSG00000181135, GRINA, HGH1,
MROH1, TONSL, LRRC24, ZNF34, DMRT1, DMRT2, RCL1, ENSG00000233846, ENSG00000237158, RPL4P5, PTPRD, LURAP1L, NFIB, TTC39B, SNAPC3, LINC03041, SAXO1, RRAGA, HAUS6, MLLT3, H3P30, CDKN2B, AL356133.2, IFT74, IFT74-AS1,
C9orf72, TRBV21OR9-2, RNU4ATAC11P, ENSG00000226801, MYORG, ATOSB, UNC13B, TMEM8B, HINT2, GNE, RNU4-53P, MELK, PAX5, TOMM5, ENSG00000256966, IGFBPL1, ENSG00000229273, GLIDR, ZNG1E, TJP2, ZFAND5, ENSG00000288865, LOC101927234, ANXA1, RNU6-1303P,
ASS1P3, UBQLN1, UBQLN1-AS1, KIF27, ENSG00000165121, AL161447.2, ISCA1, TUT7, ENSG00000235819, ENSG00000288903, LOC112268032, MIR3153, ENSG00000289123, NFIL3, SPTLC1, ENSG00000290644, NOL8, OGN, IPPK, ZNF484, ENSG00000289031, PTPDC1, ZNF169, ERCC6L2-AS1, ERCC6L2,
AL590705.1, STX17, ENSG00000255145, LOC340512, ELP1, SHOC1, ZFP37, SLC31A2, FKBP15, SLC31A1, ALAD, ENSG00000237073, TMEM268, TNC, CDK5RAP2, PHF19, RAB14, RBM18, PDCL, RC3H2, RPL35, ARPC5L, PPP6C, RABEPK, GAPVD1,
ENSG00000287782, RN7SL30P, ZNF79, LRSAM1, RPL12, TTC16, PTRH1, FPGS, ST6GALNAC6, DPM2, PTGES2, PTGES2-DT, DYNC2I2, SET, ENSG00000234705, TBC1D13, LRRC8A, KYAT1, LINC01503, LAMC3, AIF1L, FAM78A, RAPGEF1, AK8, SPACA9,
MED22, RPL7A, CACFD1, BRD3OS, BRD3, RNU6ATAC, PPP1R26, GLT6D1, UBAC1, SNHG7, SAPCD2, TUBB4B, NRARP, MRPL41, RNU6-800P, TMSB4X, LOC124905268, SCML1, ACOT9, ZFX, IL1RAPL1, ENSG00000225384, PRRG1, ENSG00000250349, DYNLT3,
MID1IP1, AF241728.2, CXorf38, LINC01204, ENSG00000288759, CDK16, ELK1, UXT, UXT-AS1, FTSJ1, OTUD5, ENSG00000288908, GRIPAP1, HUWE1, RRAGB, UBQLN2, LAS1L, OPHN1, KIF4A, PDZD11, DLG3-AS1, NONO, CITED1, NAP1L2, JPX,
ENSG00000274430, ENSG00000276784, RN7SL648P, FTX, ABCB7, MAGT1, CYSLTR1, RPS6KA6, FAM133A, NAP1L3, GLA, HNRNPH2, ARMCX5, ARMCX5-GPRASP2, ENSG00000223546, TCEAL8, ENSG00000256709, TSC22D3, SLC6A14, LOC100420320, MBNL3, PHF6, ZNF75D, ENSG00000277486, SLC9A6,
ARHGEF6, TMEM187, MECP2, RPL10, AC245140.2, ENSG00000232155, TMLHE, SPRY3, ZFY, ENSG00000231988, TXLNGY, BCORP1, AC010086.3, LINC01409, ENSG00000291215, ENSG00000288531, ENSG00000272438, SAMD11, AL645608.1, CDK11B, FO704657.1, WRAP73, LRRC47, LINC02781, BX005132.1,
KCNAB2, ENSG00000229519, PHF13, CAMTA1, ERRFI1, ENSG00000238290, CTNNBIP1, CENPS, CENPS-CORT, KIAA2013, TNFRSF8, KAZN, SPEN-AS1, ZBTB17, LOC105376805, ENSG00000280222, KLHDC7A, AL137127.1, UBR4, EMC1-AS1, RNF186-AS1, PLA2G2A, CAMK2N1, ENSG00000289402, MUL1,
DDOST, HP1BP3, RPS15AP6, ECE1, NBPF3, ENSG00000283234, LINC00339, LINC01635, ENSG00000289694, ENSG00000285794, HNRNPR, RPL11, ELOA-AS1, LYPLA2, NCMAP, ENSG00000264443, CLIC4, MIR6731, SYF2, AL031432.4, AL031280.1, AL020996.3, PAFAH2, UBXN11, ENSG00000289452,
NUDC, STX12, RPA2, GMEB1, AL009181.1, ENSG00000277916, COL16A1, TMEM39B, TXLNA, RBBP4, TSLIG1, S100PBP, MIR552, AC099565.1, ZMYM4-AS1, PSMB2, TRAPPC3, THRAP3, ENSG00000212541, GJA9, ENSG00000274944, AL442071.1, PPIEL, TRIT1, RLF,
SMAP2, ENSG00000290111, ZNF684, NFYC, HIVEP3, ENSG00000233708, EBNA1BP2, CFAP57, MIR6733, AL139289.3, CDC20, CDC20-DT, LOC124904721, RNU5E-6P, RNA5SP47, MRPS17P1, UROD, HECTD3, NASP, ENSG00000289407, MAST2, PIK3R3, LRRC41, UQCRH, NSUN4,
MKNK1, CYP4X1, RPL21P24, SLC5A9, BEND5, RNU6-1026P, CC2D1B, ZYG11B, ENSG00000265815, CPT2, ENSG00000237173, TTC4, LINC01767, PLPP3, PRKAA2, LOC101926907, RNU6-371P, ITGB3BP, EFCAB7, COX6CP13, ENSG00000229294, SERBP1, GADD45A, AL359894.1, LRRC40,
ANKRD13C, ANKRD13C-DT, NEGR1, ENSG00000280317, RNU4ATAC8P, LRRIQ3, FPGT, FPGT-TNNI3K, AC099786.3, RNU6-161P, ST6GALNAC5, ENSG00000287647, USP33, RNA5SP23, IFI44L, AL157944.1, TTLL7, SPATA1, GNG5, LINC01555, DNAI3, ZNHIT6, CLCA1, ENSG00000286758, GBP1P1,
LRRC8D, ENSG00000272931, RNU6-695P, ENSG00000225446, LINC02609, HFM1, CDC7, TGFBR3, EPHX4, ENSG00000289483, FNBP1L, MIR760, DNTTIP2, GCLM, ARHGAP29, SLC44A3-AS1, ENSG00000228502, PTBP2, MIR137HG, ENSG00000288810, SNX7, ENSG00000280040, PLPPR4, LINC01708, SLC71A1,
ENSG00000241073, ENSG00000215871, AC093157.2, RNPC3, RNPC3-DT, LINC01676, ENSG00000230932, AL355306.2, MIR7852, RPL7L1P21, EEIG2, HENMT1, AL160171.1, STXBP3, CLCC1, ENSG00000228665, AL158847.1, SLC16A4, RAP1A, INKA2, INKA2-AS1, CAPZA1, LINC01356, ENSG00000228040, PHTF1,
ENSG00000225650, NRAS, ENSG00000232185, RN7SL420P, LOC124900438, NHLH2, IGSF3, PSMC1P12, WARS2, WARS2-AS1, AL359915.1, LINC01780, HSD3BP2, HSD3B1, REG4, SEC22B, ENSG00000275585, AC239800.2, AC245014.1, PDZK1, ENSG00000230832, RNVU1-8, FMO5, ENSG00000272443, RNVU1-2,
MIR6077, H2BC18, H2BC19P, ENSG00000290791, H2BC20P, ENSG00000290792, MTMR11, MRPS21, TARS2, MCL1, LOC107985203, ENSA, LOC112268239, ENSG00000236713, RNU6-1309P, CERS2, AL590133.1, AL391069.1, PSMB4, TUFT1, AL365436.2, S100A11, FLG-AS1, LCE1E, IVL,
SPRR2A, NPR1, SLC27A3, RAB13, ENSG00000285641, UBAP2L, LTAP1, RNU6-239P, UBE2Q1, PMVK, AL451085.1, ADAM15, AL353807.2, RIT1, KHDC4, SEMA4A, AL590666.4, METTL25B, ISG20L2, CYCSP52, ENSG00000231700, CD1D, ENSG00000227295, ENSG00000226949, AIM2,
RNA5SP60, MIR4259, ENSG00000287040, PEX19, PFDN2, NIT1, UFC1, NDUFS2, HSPA6, UAP1, DDR2, RGS5-AS1, ENSG00000225755, ENSG00000234984, TADA1, MAEL, MPC2, DCAF6, ENSG00000234604, ENSG00000232959, PRRX1, SRP14P4, VAMP4, RPLP1P3, C1orf105,
SUCO, PRDX6-AS1, DARS2, CENPL, LOC105371622, COP1, ENSG00000236021, LOC100129734, ENSG00000120341, TOR3A, ENSG00000230124, KIAA1614, RGL1, SWT1, TRMT1L, PDC, FDPSP1, RPS3AP9, ENSG00000226486, BRINP3, BRINP3-DT, ENSG00000228215, RO60, CFHR4, DENND1B,
AC105941.1, ENSG00000229747, NR5A2, RNU6-570P, INAVA, TNNT2, CSRP1, IPO9, IPO9-AS1, RNPEP, LGR6, UBE2T, ENSG00000231547, TMEM183A, SNRPE, PLEKHA6, PIK3C2B, NUAK2, LEMD1-AS1, C1orf116, CR2, UTP25, SYT14, SERTAD4, BPNT2P1,
AL356310.1, LPGAT1-AS1, AL360093.1, AC096642.1, AIDA, BROX, ENSG00000229400, MIR6741, LINC01703, ENSG00000275406, PSEN2, CDC42BPA, RPS18P3, ENSG00000237193, ENSG00000224566, RNF187, ENSG00000279306, RNA5SP18, ENSG00000183929, FTH1P2, PGBD5, LOC124904544, LOC124904546, NTPCR, RNU4-77P,
RPS15P2, AL355472.2, AL355472.3, TARBP1, AL732292.2, TOMM20, GNG4, GPR137B, RN7SKP195, MTND6P15, MTCYBP15, CHRM3, GREM2, ENSG00000234872, AL359764.2, CHML, RN7SKP12, AL591686.1, ENSG00000226750, CEP170, ENSG00000224727, CATSPERE, DESI2, COX20, RNU6-999P,
ENSG00000238224, ENSG00000230184, TFB2M, ENSG00000235021, ENSG00000223519, ZNF670-ZNF695, ZNF670, AL390728.5, ZNF496-DT, OR2T32P, ENSG00000271701, ZMYND11, DIP2C-AS1, ADARB2-AS1, ADARB2, ENSG00000234170, LOC105376350, ENSG00000289597, PITRM1-AS1, AL357833.1, KLF6, ENSG00000288755, MANCR, ENSG00000287023, AKR1E2,
ENSG00000288922, ASB13, GDI2, AL596094.1, RBM17, ENSG00000270111, ENSG00000289328, USP6NL, USP6NL-AS1, DHTKD1, SEC61A2, MIR548AK, RNU6ATAC39P, MCM10, ENSG00000237540, AL355870.1, BEND7, CDNF, HSPA14, MSANTD7, ST8SIA6, HACD1, CACNB2, ENSG00000240291, RNU6-306P,
RNU6-1141P, AL359697.1, RNA5SP304, ENSG00000289188, ENKUR, THNSL1, GPR158, NIFKP1, SPTLC1P1, EPC1-AS1, ENSG00000231245, RN7SL847P, NRP1, PARD3, ENSG00000226386, PCAT5, ENSG00000227679, ENSG00000271650, LINC00839, ENSG00000230555, ZNF239, ENSG00000226808, LINC02658, ENSG00000226790, MARCHF8,
ENSG00000289299, MAPK8, ENSG00000226200, ASAH2B, AL589794.2, AC036101.1, PCDH15, ENSG00000236993, ENSG00000235810, CISD1, AC016396.1, TFAM, FAM13C, ENSG00000254271, LINC00845, ADO, EGR2, JMJD1C-AS1, ENSG00000235489, LINC02671, LRRTM3, ENSG00000289325, CTNNA3, HERC4, PBLD,
DNA2, CCAR1, DDX50, VPS26A, SUPV3L1, TACR2, ENSG00000235645, SGPL1, ENSG00000289738, SLC29A3, ENSG00000289592, DNAJC9, DNAJC9-AS1, MRPS16, ENSG00000227540, PPP3CB, PPP3CB-AS1, VCL, AP3M1, AC063962.1, POLR3A, AC012560.1, ZMIZ1, PPIF, RPS12P18,
ENSG00000227515, AC069540.2, BMPR1A, AC067750.1, ADIRF, ENSG00000235150, STAMBPL1, HECTD2, FGFBP3-AS1, FGFBP3, BTAF1, ENSG00000214549, IDE, MYOF, CEP55, FRA10AC1, AL157396.1, PLCE1, NOC3L, CYP2C8, SORBS1, ALDH18A1, CC2D2B, ZNF518A, AL136181.1,
ARHGAP19, GOLGA7B, GOLGA7B-DT, COX15, CUTC, ENSG00000285932, CPN1, CYP2C23P, PHB1P9, SLF2, AL138762.1, KAZALD1-DT, NPM3, OGA, KCNIP2-AS1, ARMH3, CUEDC2, NT5C2, PCGF6, NEURL1-AS1, CFAP43, GSTO1, ITPRIP, LINC01435, MIR4680,
ENSG00000234017, NRAP, CCDC186, MIR2110, TDRD1, SHTN1, AC023283.1, AL139407.1, WDR11, WDR11-DT, PLEKHA1, DMBT1, BUB3, RNU2-42P, BNIP3, ENSG00000235010, RNH1, AP2A2, TOLLIP-DT, KRTAP5-4, NAP1L4, OSBPL5, ZNF195, RRM1, LOC124900304,
OR51H1, ENSG00000290650, LOC100418885, TRIM6, OR56B2, OR56A5, RPL21P94, AC107884.2, AC104237.1, ENSG00000170688, RIC3-DT, AC079296.2, SCUBE2, TMEM41B, ENSG00000289518, GALNT18, USP47, MICAL2, BTBD10, AC021269.3, PSMA1, ENSG00000256206, LINC02751, SOX6, RPS13,
GTF2H1, SPTY2D1, MRGPRX9P, NAV2-AS4, ENSG00000270607, ENSG00000254594, LUZP2, MIR610, LINC02742, DNAJC24, DCDC1, ELP4, PAX6, ENSG00000227160, PRRG4, HIPK3, CAT, RAG1, TRAF6, ENSG00000280331, TTC17, AC087276.2, C11orf96, AC087521.1, RPL7AP79,
PRDM11, AC024475.1, AC090559.2, FOLH1, ENSG00000255001, ENSG00000254828, OR4C11, OR8I2, OR8H3, OR8K2P, OR5M5P, ENSG00000238041, OR9G3P, LINC02735, OR5BQ1P, PRG2, RN7SKP259, CTNND1, OR9Q1, OR10Q2P, LPXN, ZFP91, ENSG00000255073, ENSG00000255265, GLYATL2,
GLYATL1, AP001652.1, GLYATL1-AS1, LINC02739, PATL1, MS4A4A, TMEM109, CYB561A3, FADS1, MIR1908, TUT1, ENSG00000255508, B3GAT3, BSCL2, AP001160.3, NXF1, TEX54, ENSG00000285388, SLC22A24, LOC124902684, STIP1, ENSG00000289486, BAD, GPR137, CATSPERZ,
MAP4K2, MEN1, ARL2, ARL2-SNX15, CDCA5, ZFPL1, VPS51, TM7SF2, AP003068.1, ENSG00000289883, ENSG00000279243, AP000769.6, ENSG00000278217, EHBP1L1, ENSG00000289339, ENSG00000290026, MIR4489, RELA, RELA-DT, KAT5, OVOL1, DRAP1, C11orf68, SART1, YIF1A,
DPP3, ENSG00000255517, ZDHHC24, ACTN3, SPTBN2, PC, CLCF1, AP003419.3, C11orf24, LOC105369363, NDUFA3P2, ENSG00000255539, NADSYN1, ALG1L9P, MIR3165, MIR139, RAB6A, AP002770.1, ENSG00000256681, PAAF1, COA4, LIPT2, LIPT2-AS1, POLD3, AP001922.6,
ENSG00000255280, AP003031.1, AQP11, CLNS1A, RSF1, AAMDC, GAB2, NARS2, FAM181B, PRCP, RAB30-DT, TMEM126B, CCDC83, ENSG00000279742, PICALM, TMEM135, ENSG00000279836, ENSG00000279701, RAB38, ENSG00000279045, ENSG00000280201, NAALAD2, MTNR1B, ENSG00000279684, ENSG00000279454,
CEP295, VSTM5, FUT4, AMOTL1, CWC15, KDM4F, ENSG00000255502, YAP1, LOC124902739, MMP10, MMP13, AP001486.2, LINC02552, CASP4LP, ENSG00000255430, SMARCE1P1, METTL5P4, CUL5, ACAT1, AP002433.1, POGLUT3, ENSG00000254890, ENSG00000287245, MIR4491, ALG9,
CFAP68, FDXACB1, ENSG00000258529, C11orf52, DIXDC1, DLAT, BCO2, AP002518.2, REXO2, CADM1, ENSG00000234268, PCSK7, RNF214, BACE1, AP001267.4, HINFP, ENSG00000254892, LOC107984399, SORL1-AS1, ENSG00000255342, ZNF202, ENSG00000290080, OR10G7, OR8G2P, ESAM-AS1,
ROBO3, CCDC15, CCDC15-DT, EI24, KCNJ5, ENSG00000255057, ADAMTS15, AP002856.2, NTM-AS3, LOC124902819, WNK1, WNT5B, AC005343.1, ENSG00000246627, TULP3, AC125807.2, NDUFA9, GALNT8, GAU1, LINC02443, ENSG00000224906, GAPDH, ENSG00000255966, NOP2, CHD4,
ENSG00000285238, ZNF384, ENSG00000289303, CDCA3, USP5, ATN1, CLSTN3, AC018653.3, ACSM4, CD163L1, RPS20P28, ENSG00000256171, M6PR, LINC00612, A2M-AS1, STYK1, TAS2R8, TAS2R10, TAS2R18P, BORCS5, LOH12CR2, ENSG00000290048, GPR19, DDX47, GUCY2C,
AC007655.2, STRAP, SPX, GYS2, LDHB, ENSG00000285854, ETNK1, ETNK1-DT, AC087239.1, ENSG00000289928, BHLHE41, AC022509.5, ITPR2, AC009511.2, AC012150.2, RPL21P99, DDX11-AS1, ENSG00000270766, RNU5F-4P, BICD1, BICD1-AS1, ENSG00000257643, ALG10, ALG10B, CPNE8,
LOC124900327, MTND1P24, MTND2P17, MIR7851, PPHLN1, ZCRB1, ENSG00000257896, ENSG00000273015, MIR4494, RPAP3, ENSG00000257433, SLC48A1, SENP1, OR8S1, CCNT1, SPMIP11, CACNB3, DDX23, PRKAG1, ENSG00000277672, LMBR1L, TUBA1A, TUBA1C, TROAP, PARK7P1,
RACGAP1, SMARCD1, RNU6-1273P, LETMD1, DAZAP2, AC068987.1, ATG101, OR7E47P, AC055736.1, ENSG00000258120, ENSG00000241146, AC068888.2, PFDN5, ENSG00000288663, PCBP2, ATF7, ATF7-NPFF, HOXC11, HOTAIR, OR6C74, OR6C6, DNAJC14, TMEM198B, NABP2, ENSG00000144785,
CNPY2, STAT2, GLS2, ENSG00000285528, SDR9C7, NEMP1, SHMT2, AC137834.2, MBD6, DDIT3, CDK4, LRIG3, AC046129.1, KRT8P19, ENSG00000257332, SRGAP1, TBK1, MIR548C, MIR548Z, GNS, WIF1, LLPH, LLPH-DT, MIR6502, HELB,
RPL39P28, SAXO6, AC025423.1, AC025423.4, CCT2, CNOT2, PRANCR, RNU4-65P, PTPRR, AC025575.1, TBC1D15, ENSG00000257113, ENSG00000257998, LOC100130268, GLIPR1, PHLDA1, ENSG00000257839, OSBPL8, ENSG00000257526, AC107032.3, RPL21P98, LINC02464, PPP1R12A, MIR618, PPFIA2-AS1,
LOC102724680, LRRIQ1, TSPAN19, ENSG00000258815, MGAT4C, ENSG00000258179, KITLG, ENSG00000252850, LOC105369885, ENSG00000286021, ENSG00000288102, DCN, LOC105369908, LINC02412, NUDT4, ENSG00000258271, MIR5700, USP44, PGAM1P5, SNRPF-DT, ELK3, AC008149.1, RNU4-24P, CDK17, AC007656.2,
RMST, LINC02453, TMPO, TMPO-AS1, ENSG00000257489, GOLGA2P5, ENSG00000257803, ARL1, AC025265.2, HSP90B1, MIR3652, TDG, ENSG00000288744, SLC41A2, C12orf75, CRY1, ENSG00000257951, SVOP, ENSG00000279630, AC007570.1, ENSG00000256351, C12orf76, GPN3, FAM216A, PHETA1,
LINC02356, NAA25, ENSG00000257658, HECTD4, LOC124900323, SNRPGP18, AC083806.3, TESC, ENSG00000258285, NOS1, AC026367.3, PLA2G1B, TRIAP1, GATC, RNF10, LOC128071547, ACADS, HNF1A-AS1, C12orf43, ENSG00000279001, RNF34, TMEM120B, LINC02985, B3GNT4, ZCCHC8,
AC127002.2, CCDC62, ENSG00000280138, VPS37B, OGFOD2, ABCB9, ENSG00000256028, LINC02359, ENSG00000249345, ENSG00000255838, ENSG00000280051, ENSG00000279650, AC092850.2, SFSWAP, ENSG00000256943, AC131212.1, P2RX2, ENSG00000280311, ENSG00000236617, ZNF268, BNIP3P7, TPTE2, LATS2, LINC00566, NUP58,
ENSG00000223782, RNU6-82P, SLC46A3, HMGB1, AL353648.1, USPL1, ENSG00000237879, BRCA2, ZAR1L, ATP8A2P2, PDS5B, STARD13, AL627232.1, SPART-AS1, SPART, NDE1P2, EXOSC8, ENSG00000279025, ENSG00000229437, ENSG00000271429, ENSG00000288542, SLC25A15, LOC105370185, LINC00330, TPT1,
ENSG00000170919, AL138963.4, LCP1, LRRC63, LINC00462, RNY3P2, KPNA3, AL136301.1, MIR3613, KCNRG, ENSG00000176124, DLEU2, ENSG00000273541, AL158195.1, INTS6-AS1, MIR4703, WDFY2, ALG11, UTP14C, ENSG00000285323, MRPS31P5, THSD1, LINC00374, LINC00434, ENSG00000178734,
LINC01069, OBI1, ENSG00000226670, LINC01068, ENSG00000278580, SLITRK5, MIR4500HG, ENSG00000233211, RPL7L1P1, ENSG00000232885, LOC105370315, GPC6, AL354811.1, AL160159.1, ENSG00000289878, TGDS, ENSG00000287635, AL138955.1, MIR4501, ENSG00000286334, RAP2A, AL442067.3, ENSG00000275919, ENSG00000260992, GAPDHP22,
SLC10A2, ENSG00000230474, ENSG00000252550, AL445649.1, ING1, SOX1-OT, PROZ, CUL4A, GRTP1-AS1, GRTP1, AL442125.1, CFAP97D2, BNIP3P6, LOC100421751, OR4K14, OR11G2, PARP2, AL355075.4, RPPH1, APEX1, PIP4P1, PNP, EGILA, LOC107984643, ENSG00000273586,
ENSG00000256350, TRAV7, TRAV9-2, TRAV29DV5, TRD-AS1, RBM23, ENSG00000237054, CHMP4A, ENSG00000254692, MDP1, ENSG00000260669, GMPR2, NEDD8, NEDD8-MDP1, ENSG00000257503, ENSG00000257126, LINC02281, ENSG00000258038, ENSG00000258107, SCFD1, STRN3, HECTD1, ENSG00000283016, ENSG00000239323, RNU6-7,
RNU6-8, RALGAPA1, EWSR1P2, ENSG00000258690, RNU6-273P, MIPOL1, LOC100422334, ENSG00000270713, PNN-AS1, FBXO33, ENSG00000286123, ENSG00000286099, ENSG00000251363, DORIP1, ENSG00000258633, FANCM, MIS18BP1, AL162632.3, RPL36AL, MGAT2, KLHDC1, NEMF, RN7SKP193, SOS2, PYGL,
AL591770.1, RNU6-301P, PSMC6, MIR5580, CDKN3, FDPSP3, ATG14, AL161757.3, CCDC198, ACTR10, AL132989.1, LINC01500, L3HYPDH, JKAMP, RNU6-398P, PRKCH-AS1, ENSG00000279633, SYT16, ENSG00000258778, RNU7-116P, MTHFD1, ENSG00000234911, HSPA2, HSPA2-AS1, RPL21P7,
PALS1, ATP6V1D, EIF2S1, VTI1B, ENSG00000280073, SLC39A9, ERH, AL133445.3, SUSD6, SIPA1L1-AS1, LOC124903342, PAPLN, ENSG00000133961, HEATR4, AC005225.2, MIDEAS, MIDEAS-AS1, ZNF410, AC005520.5, COQ6, FAM161B, ENSG00000279461, ENTPD5, ABCD4, TMED10,
AL691403.2, RNU4ATAC14P, ANGEL1, RPS26P48, SEL1L, RPL9P6, LOC105370600, ENSG00000259096, AL138478.1, NRDE2, ENSG00000275198, LGMN, LYSET, MOAP1, ENSG00000259066, IFI27L2, GSC, ENSG00000285205, AL133467.2, PAPOLA, ENSG00000260806, AL162151.1, RPS2P3, EVL, RN7SKP92,
SNORD113-7, SNORD114-1, ENSG00000225746, SNORD114-5, LOC124903418, SNORD114-28, SNORD114-29, AL049836.2, ENSG00000259088, RNU6-1316P, ENSG00000259374, GCSHP2, AL583810.1, RPS20P33, TEDC1, ENSG00000254279, IGHV3-13, IGHV1-14, IGHV3-22, ENSG00000253467, ENSG00000253820, ENSG00000290326, PDCD6IPP1, ELMO2P1, MKRN3,
NDN, ENSG00000260232, AC087463.1, SNORD116-28, AC100836.1, AC021979.1, RPL41P2, ENSG00000276928, ENSG00000229389, ENSG00000290766, ENSG00000243094, EMC7, PGBD4, ENSG00000259665, LINC02345, INAFM2, DLL4, CHAC1, RTF1, MGA, AC039056.1, GANC, CATSPER2P1, ENSG00000262560, GOLM2,
ENSG00000289277, SLC28A2-AS1, AC051619.11, ENSG00000259342, SLC30A4, EID1, COPS2, ENSG00000259467, MIR4716, AC022087.1, MIR4712, AC026770.1, ATOSA, ENSG00000287500, WDR72, AC084782.3, MNS1, POLR2M, ENSG00000259285, ALDH1A2, ADAM10, ENSG00000286897, RNF111, ENSG00000288745, CCNB2,
MYO1E, FAM81A, AC009554.2, LOC107984784, TPM1, ENSG00000259498, LACTB, RPS27L, USP3-AS1, MIR422A, CIAO2A, AC100830.2, ANKDD1A, DPP8, ENSG00000289992, TIPIN, RNU6-1, SKOR1-AS1, NOX5, EWSAT1, AC027237.4, KIF23-AS1, AC009269.4, PKM, STRA6,
ENSG00000275527, EDC3, PPCDC, ENSG00000260483, LOC124900369, NEIL1, ENSG00000275645, ETFA, TSPAN3, LINGO1-AS2, ENSG00000259562, PSMA4, ANKRD34C-AS1, CTXND1, STARD5, RAMAC, PDE8A, ENSG00000259630, MIR548AP, AGBL1-AS1, DET1, ENSG00000173867, AC013391.2, PLIN1, ENSG00000241362,
ENSG00000259661, PRC1-AS1, PRC1, ST8SIA2, ENSG00000258739, ENSG00000288872, CHD2, MIR3175, AC012409.4, ENSG00000251209, AC118658.1, AC022819.1, ENSG00000259205, AC015712.1, GCAWKR, LOC124903567, OR4F13P, FAM234A, METTL26, RHOT2, UNKL, ECI1, CCNF, AMDHD2, IL32,
NAA60, TRAP1, CREBBP, DNAJA3, HMOX2, NMRAL1, DNAAF8, ANKS3, PPL, AC026458.2, RNU7-99P, AC087190.3, ENSG00000289023, BFAR, ENSG00000280429, AC025277.1, ENSG00000260430, SYT17, ENSG00000280265, ENSG00000279747, IQCK, GPRC5B, ACSM1, AC005632.3, VWA3A,
AC009019.2, SCNN1G, UBFD1, EARS2, ENSG00000289171, ARHGAP17, IL4R, AC106739.1, RNY1P10, XPO6, SBK1, LOC124903670, KIF22, SEZ6L2, ASPHD1, ZNF747, ZNF747-DT, ENSG00000261459, SRCAP, SRCAP-AS1, PHKG2, BCL7C, AC135048.2, FBXL19, FBXL19-AS1,
STX4, ZNF668, ZNF646, ZNF267, LOC388248, ENSG00000277304, ENSG00000260087, C2orf69P4, ENSG00000214581, ENSG00000287163, MYLK3, HDIP1, PHKB, ITFG1, ENSG00000260497, ABCC12, AC026470.2, LOC105371240, RPL34P29, BRD7, AC007493.2, ENSG00000261047, AC026462.4, LOC100288763, AC007491.1,
ENSG00000245694, CAPNS2, OGFOD1, NUDT21, MT2A, MT1X, ENSG00000259827, NUP93-DT, PSME3IP1, AC009090.6, ADGRG1, MMP15, ENSG00000260658, AC010542.2, TK2, RNA5SP429, CYB5B, WWP2, ST3GAL2, RNU6-23P, RPS27P26, FCSK, ENSG00000221514, SNORD71, AP1G1,
IST1, AC004943.3, ENSG00000261227, GLG1, TMEM231, AC025287.2, VN2R10P, AC108097.1, ENSG00000259867, BCO1, MIR7854, AC092377.1, RNU1-103P, ENSG00000279142, KLHDC4, ANKRD11, LOC128462377, ENSG00000287351, ENSG00000280136, ENSG00000263300, PITPNA-AS1, SMYD4, ENSG00000279432, P2RX5, P2RX5-TAX1BP3,
ZZEF1, CYB5D2, MYBBP1A, RNF167, SLC25A11, ZNF232-AS1, ZNF594, ENSG00000224647, MPDU1, MPDU1-AS1, ALOXE3, SNORD118, STX8, SCO1, ADPRM, DNAH9, RPL21P122, AC005244.2, PMP22, ENSG00000233090, RNU6-314P, RNU6-862P, ENSG00000278864, MIEF2, ENSG00000273018,
ENSG00000289213, ALDH3A2, AC087393.2, DHRS7B, LINC02002, LOC105371597, ENSG00000266885, ENSG00000263433, WSB1, MIR4522, PIGS, PROCA1, RPL23A, SNORD42B, SEZ6, RNU4-34P, AC068025.1, AC104564.4, AC104564.5, RNU6-1267P, GOSR1, ENSG00000248121, ENSG00000290395, ENSG00000265743, ENSG00000126861,
NF1, ENSG00000265794, C17orf75, MYO1D-DT, AC003687.1, CCL2, ENSG00000264174, AC022903.1, AC004223.4, SLFN5, AC022916.1, SLFN11, TOMM20P2, ENSG00000286030, ENSG00000242660, MMP28, RDM1, AC006441.4, AC005288.1, RAPGEFL1, ENSG00000264488, KRT10-AS1, KRT12, KRT40, TBC1D3P7,
KLHL11, ODAD4, HSD17B1-AS1, ENSG00000280183, EZH1, CNTD1, COA3, LOC124904138, RNU6-406P, MIR2117HG, MIR2117, DUSP3, RN7SL258P, EFTUD2, DNAAF19, ARHGAP27, AC002558.3, OSBPL7, AC018521.7, SP2, ENSG00000264920, NFE2L1, NFE2L1-DT, SNF8, ENSG00000289021,
ENSG00000251550, RNU6-826P, FLJ40194, PHB1, TMEM92-AS1, MRPL27, EME1, AC005920.1, AC005920.3, NME1-NME2, NME1, AC007485.1, STXBP4, TRIM25, AC015912.3, SCPEP1, ENSG00000279281, AC015845.2, MRPS23, ENSG00000279069, MKS1, LOC105371841, SUPT4H1, MTMR4, LOC124904154,
RNVU1-34, PPM1E, TRIM37, LOC124904039, H3P42, USP32, METTL2A, MAP3K3, TEX2, POLG2, DDX5, ENSG00000264057, AC037487.2, AXIN2, RNU6-928P, CACNG4, AMZ2, AC005332.4, ENSG00000290793, ABCA9, KCNJ2, ENSG00000270993, LLGL2, RECQL5, SAP30BP,
AC087289.5, ACOX1, TEN1, TEN1-CDK3, AC015802.4, LOC105274304, SCARNA16, MIR6516, AC111170.1, PGS1, USP36, AC127496.5, AC027601.3, SLC38A10, MIR4740, AC145207.6, PCYT2, SLC16A3, MIR6787, CYBC1, AC132938.6, AC124283.1, AC024361.1, COLEC12, AP005262.2,
NDC80, METTL4, ENSG00000289061, MYL12A, AP005329.3, AP001025.1, RN7SL39P, ENSG00000262001, MIR6718, DLGAP1-AS3, MIR3976, PTPRM, AC006566.1, ENSG00000266149, MTCL1, GACAT2, RALBP1, VAPA, AP006219.1, NAPG, ENSG00000267076, ENSG00000267150, ESCO1, AC106037.3, ENSG00000289624,
TTC39C, AC090772.2, AC007922.3, SS18, AC117569.1, ENSG00000265888, DSC1, AC022960.2, RPS15AP35, MEP1B, AC104985.2, AC015967.1, TPGS2, MIR5583-1, MIR5583-2, RPL17P45, LINC00907, ENSG00000267716, ENSG00000280365, MIR4319, ARK2C, KATNAL2, HDHD2, MIR4527HG, CXXC1,
ME2, POLI, ENSG00000277324, MIR4529, AC027584.1, AC009271.2, WDR7, RNU6-742P, MIR122HG, AC016229.1, RPLP0P12, ZCCHC2, AC064801.1, VPS4B, AC023394.2, AC100844.1, ENSG00000260747, CCDC102B, ENSG00000264845, CD226, RTTN, TIMM21, FBXO15, C18orf63, ENSG00000264340
